GO term: negative regulation of systemic arterial blood pressure
Species: Macaca mulatta
Database: Gene Ontology annotations
Description: The process that reduces the force with which blood travels through the systemic arterial circulatory system.
Identifier: GO:0003085
Parent terms: is a negative regulation of blood pressure; part of regulation of systemic arterial blood pressure
Child terms with annotated genes: norepinephrine-epinephrine-mediated vasodilation involved in regulation of systemic arterial blood pressure (3)
Aspect: biological process
Evidence codes: IBA biological aspect of ancestor; IEA electronic annotation

Genes annotated directly (4):
- NPPB (natriuretic peptide B): involved in, IBA
- BMPR2 (bone morphogenetic protein receptor type 2): involved in, IEA
- NPPA (natriuretic peptide A): involved in, IBA
- GPR37L1 (G protein-coupled receptor 37 like 1): involved in, IEA

Further genes annotated to more specific terms (3):
- ADRB3 (adrenoceptor beta 3)
- ADRB2 (adrenoceptor beta 2)
- ADRB1 (adrenoceptor beta 1)
